Organism: Homo sapiens
Source: HGNC gene groups

Members (8):
- METAP1 (methionyl aminopeptidase 1)
- METAP2 (methionyl aminopeptidase 2)
- PA2G4 (proliferation-associated 2G4)
- PEPD (peptidase D)
- SUPT16H (SPT16 homolog, facilitates chromatin remodeling subunit)
- XPNPEP1 (X-prolyl aminopeptidase 1)
- XPNPEP2 (X-prolyl aminopeptidase 2)
- XPNPEP3 (X-prolyl aminopeptidase 3)

Gene group: M24 metallopeptidase family
The exopeptidases in this family require cocatalytic ions of cobalt or manganese. References: PMID:24700462, PMID:18579787, PMID:10871044.
Identifier: HGNC group 1442
